Set: CAP2 - Respiratory System
Species: Homo sapiens
Database: Enrichr library HuBMAP ASCTplusB augmented 2022
Set type: marker genes of a cell type
Resource: https://hubmapconsortium.github.io/ccf-asct-reporter/

Genes (103):
- BCL6B (BCL6B transcription repressor)
- TDRD10 (tudor domain containing 10)
- CLEC3B (C-type lectin domain family 3 member B)
- KDR (kinase insert domain receptor)
- CACNA1C (calcium voltage-gated channel subunit alpha1 C)
- CA4 (carbonic anhydrase 4)
- OR7E47P (olfactory receptor family 7 subfamily E member 47 pseudogene)
- BGN (biglycan)
- TBX5 (T-box transcription factor 5)
- CCL21 (C-C motif chemokine ligand 21)
- NOTCH4 (notch receptor 4)
- CD93 (CD93 molecule)
- APLNR (apelin receptor)
- CXCL12 (C-X-C motif chemokine ligand 12)
- DCN (decorin)
- FAM107A (family with sequence similarity 107 member A)
- REM1 (RRAD and GEM like GTPase 1)
- TEK (TEK receptor tyrosine kinase)
- CCL14 (C-C motif chemokine ligand 14)
- LYVE1 (lymphatic vessel endothelial hyaluronan receptor 1)
- GJA4 (gap junction protein alpha 4)
- SPARCL1 (SPARC like 1)
- RUNX1T1 (RUNX1 partner transcriptional co-repressor 1)
- RASL12 (RAS like family 12)
- ERG (ETS transcription factor ERG)
- KCNK17 (potassium two pore domain channel subfamily K member 17)
- SEMA3G (semaphorin 3G)
- AQP1 (aquaporin 1 (Colton blood group))
- POSTN (periostin)
- RAMP3 (receptor activity modifying protein 3)
- ZNF521 (zinc finger protein 521)
- ITLN2 (intelectin 2)
- RAI2 (retinoic acid induced 2)
- FHL5 (four and a half LIM domains 5)
- HEPH (hephaestin)
- AEBP1 (AE binding protein 1)
- FAM162B (family with sequence similarity 162 member B)
- A2M (alpha-2-macroglobulin)
- GGTLC1 (gamma-glutamyltransferase light chain 1)
- PEBP4 (phosphatidylethanolamine binding protein 4)
- MXRA5 (matrix remodeling associated 5)
- AGER (advanced glycosylation end-product specific receptor)
- RXRG (retinoid X receptor gamma)
- CLDN18 (claudin 18)
- PRRX1 (paired related homeobox 1)
- PDGFRB (platelet derived growth factor receptor beta)
- SFTPD (surfactant protein D)
- CDH5 (cadherin 5)
- PLA2G1B (phospholipase A2 group IB)
- FOXF1 (forkhead box F1)
- CD34 (CD34 molecule)
- GDF10 (growth differentiation factor 10)
- C11orf96 (chromosome 11 open reading frame 96)
- EFCC1 (EF-hand and coiled-coil domain containing 1)
- RAMP2 (receptor activity modifying protein 2)
- ELN (elastin)
- FMOD (fibromodulin)
- ACVRL1 (activin A receptor like type 1)
- TMEM100 (transmembrane protein 100)
- RARRES2 (retinoic acid receptor responder 2)
- PODN (podocan)
- DAAM2 (dishevelled associated activator of morphogenesis 2)
- MS4A15 (membrane spanning 4-domains A15)
- CCM2L (CCM2 like scaffold protein)
- APLN (apelin)
- C1QTNF5 (C1q and TNF related 5)
- ACKR1 (atypical chemokine receptor 1 (Duffy blood group))
- ADH1B (alcohol dehydrogenase 1B (class I), beta polypeptide)
- EDNRB (endothelin receptor type B)
- LDB2 (LIM domain binding 2)
- GPIHBP1 (glycosylphosphatidylinositol anchored high density lipoprotein binding protein 1)
- HIGD1B (HIG1 hypoxia inducible domain family member 1B)
- PDZRN3 (PDZ domain containing ring finger 3)
- COX4I2 (cytochrome c oxidase subunit 4I2)
- DKK2 (dickkopf Wnt signaling pathway inhibitor 2)
- SFTPB (surfactant protein B)
- FMO2 (flavin containing dimethylaniline monoxygenase 2)
- ROBO4 (roundabout guidance receptor 4)
- ITGA8 (integrin subunit alpha 8)
- C1QTNF7 (C1q and TNF related 7)
- ECRG4 (ECRG4 augurin precursor)
- SFTPC (surfactant protein C)
- RHOJ (ras homolog family member J)
- ENPP2 (ectonucleotide pyrophosphatase/phosphodiesterase 2)
- DACH1 (dachshund family transcription factor 1)
- ARHGEF15 (Rho guanine nucleotide exchange factor 15)
- CLEC14A (C-type lectin domain containing 14A)
- SCN7A (sodium voltage-gated channel alpha subunit 7)
- SLC6A4 (solute carrier family 6 member 4)
- PDGFRA (platelet derived growth factor receptor alpha)
- ARHGAP6 (Rho GTPase activating protein 6)
- ADGRL4 (adhesion G protein-coupled receptor L4)
- FLT1 (fms related receptor tyrosine kinase 1)
- SHROOM4 (shroom family member 4)
- AQP4 (aquaporin 4)
- ANGPTL2 (angiopoietin like 2)
- C7 (complement C7)
- TIE1 (tyrosine kinase with immunoglobulin like and EGF like domains 1)
- COL1A2 (collagen type I alpha 2 chain)
- FCN3 (ficolin 3)
- EMCN (endomucin)
- VWF (von Willebrand factor)
- CLDN5 (claudin 5)
